Organism: Homo sapiens
Source: Harmonizome dataset COSMIC Cell Line Gene CNV Profiles
Set type: cell line
Association: gene-cell line associations by copy number variation of gene across cell lines
Measurement: copy number variation by microarray

High copy number (463):
KAT5, MAP3K11, MIR4489, OVOL1, SIPA1, ZNRD2-DT, MIR4690, KCNK7, ZNRD2, RNASEH2C, AP5B1, FAM89B, SNX32, RELA, EHBP1L1, PCNX3, SART1, MIR194-2, EFEMP2, BANF1, FOSL1, CCDC85B, DRAP1, SCYL1, TSGA10IP,
LTBP3, CTSW, MUS81, MALAT1, MIR1973, CFL1, C11orf68, ATG2A, MIR192, FIBP, CST6, SLC22A11, SLC22A12, EIF1AD, ARL2, PYGM, ZFTA, NAALADL1, RASGRP2, CDCA5, NRXN2, SLC22A20P, EHD1, PPP2R5B, VPS51,
SAC3D1, BAD, POLA2, PPP1R14B, DNAJC4, MEN1, CATSPER1, ZFPL1, ARL2-SNX15, CATSPERZ, SPINDOC, LOC100996455, MRPL49, CDC42BPG, NUDT22, VEGFB, MAP4K2, CCDC88B, MIR1237, PRDX5, SF3B2, ZNHIT2, RPS6KA4, CAPN1, FKBP2,
SF1, MAJIN, FERMT3, SYVN1, PLCB3, BATF2, FAU, STIP1, SPDYC, TM7SF2, TRPT1, FLRT1, GPHA2, ESRRA, KCNK4, GPR137, TRMT112, GAL3ST3, RTN3, RCOR2, MARK2, COX8A, OTUB1, MACROD1, NAA40,
CPA3, GYG1, AGTR1, DHX36, CP, TM4SF18, ARHGEF26, MME, HLTF-AS1, TM4SF1, HPS3, CPB1, LOC100507537, HLTF, TM4SF4, ARHGEF26-AS1, LINC02877, GPR149, KLC2, PACS1, YIF1A, LOC646903, WWTR1, CNIH2, PFN2,
COMMD2, ANKUB1, RAP2B, PLCH1, MISO1, BRMS1, RIN1, B3GNT1, WWTR1-AS1, CD248, RAB1B, SLC29A2, RNF13, NPAS4, TMEM151A, P2RY14, P2RY12, SERP1, TSC22D2, SIAH2, MED12L, EIF2A, PELI3, RBM14, CTSF,
SELENOT, SLC33A1, CCDC87, ZDHHC24, CLRN1-AS1, ACTN3, KCNAB1-AS2, CLRN1, RARRES1, CCS, GMPS, GPR171, FAM168A, RELT, IGSF10, BBS1, P2RY1, P2RY13, MIR5186, MRPL11, GPR87, MIR4692, SPTSSB, MLF1, TMEM14EP,
LXN, STARD10, ATG16L2, PA2G4P4, DPP3, MIR3919, SSR3, TIPARP, MIR139, P2RY6, ARAP1, GFM1, KCNAB1, RBM4B, KCNAB1-AS1, RBM14-RBM4, TIPARP-AS1, LINC00886, P2RY2, ARHGEF17, SPTBN2, RBM4, PDE2A, LOC101243545, AADACL2,
C11orf86, SYT12, PTX3, LEKR1, OTOL1, CCNL1, MIR16-2, C3orf80, TOP6BL, INPPL1, LINC00880, LINC00881, IFT80, MBNL1, NDUFS8, LRFN4, MBNL1-AS1, B3GALNT1, TCIRG1, SCHIP1, TRIM59, SHOX2, MIR4691, NMD3, RCE1,
FCHSD2, IL12A, PC, RSRC1, MIR15B, PHOX2A, SUCNR1, ALDH3B1, RHOD, SMC4, CLPB, KPNA4, PPM1L, SLC66A1LP, ARL14, PPP1CA, LOC100130987, CHKA, DEFB108B, VEPH1, POLD4, FOLR1, TBC1D10C, ALDH3B2, FOLR2,
GRK2, SCARNA7, C11orf24, FOLR3, FAM86C1P, SSH3, CLCF1, ALG1L9P, ANKRD13D, RAD9A, NKAIN3, UNC93B1, KDM2A, AIP, ANAPC15, TBX10, CABP2, PTPRCAP, TMEM134, CORO1B, PITPNM1, NUDT8, KMT5B, ASPH, ACY3,
CDK2AP2, RPS6KB2, GPR152, CARNS1, CABP4, DOC2GP, MIR4470, LAMTOR1, MIR3165, IL18BP, LOC100129216, NDUFV1, RNF121, NUMA1, LOC100133315, NCEH1, NDUFV1-DT, LRP5, GSTP1, LRTOMT, GHSR, ECT2, TNFSF10, SPATA16, RPL22L1,
EIF5A2, KRTAP5-9, CLDN11, KRTAP5-7, SLC7A14, NLGN1, KRTAP5-11, KRTAP5-8, GAL, NADSYN1, SLC2A2, PRKCI, LOC100128164, MIR569, GPR160, TNIK, KRTAP5-10, SKIL, SEC62, DHCR7, PHC3, SAMD7, FLJ42102, TESMIN, LRRC31,
LRRIQ4, LRRC34, CPT1A, KCNK9, ACTRT3, TRAPPC9, TERC, MYNN, MRPL21, IGHMBP2, COL22A1, MRGPRD, MIR30B, MRGPRF, MIR30D, FAM135B, ST3GAL1, LOC286094, ZFAT-AS1, KHDRBS3, ZFAT, MIR3664, SHANK2-AS3, HHLA1, TPCN2,
OC90, EFR3A, ASAP1-IT1, MIR5194, CYRIB, ASAP1, ADCY8, DERL1, SACK1A, ZHX2, SACK1A-AS1, GSDMC, MIR4663, C8orf76, KLHL38, HAS2, HAS2-AS1, SNTB1, ZHX1, FBXO32, ATAD2, MTBP, NTAQ1, MTSS1, NDUFB9,
ANXA13, TATDN1, COL14A1, FAM91A1, FER1L6-AS1, MRPL13, ZNF572, MIR548K, FADD, WASHC5, SQLE, FER1L6, PPFIA1, MYEOV, FGF3, CTTN, ANO1, NSMCE2, TRIB1, FGF4, CCDC26, CCND1, FGF19, LTO1, LINC00861,
SNORA25, LRATD2, SEL1L3, SMIM20, SLC34A2, TBC1D19, STIM2, RBPJ, NEAT1, CCKAR, FRMD8, DPF2, TIGD3, SLC25A45, CDC42EP2, SNORD74, ABCD2, REDIC1, SLC2A13, MFSD1, IQCJ, LRRK2, PCAT1, MIR548AR, AADAC,
MIR548H2, IQCJ-SCHIP1, MUC19, FAM86C2P, TMEM212, PLD1, FNDC3B, PPP6R3, SI, SERPINI2, SLITRK3, BCHE, ZBBX, GOLIM4, WDR49, PDCD10, SERPINI1, MIR551B, CCAT1, EGFEM1P, MECOM, NDRG1, POU5F1B, CCN4, SLA,
HPYR1, DNAAF11, PHF20L1, TMEM71, SHANK2-AS1, TG, KCNQ3, SHANK2, IGHG1, IGHE, IGHD, ADAM6, FAM30A

Low copy number (1):
- IGKV3-11 (immunoglobulin kappa variable 3-11)

Gene set: CAL-39
disease: carcinoma, squamous cell (Cell Line Ontology, CLO_0002184)
